Organism: Homo sapiens
Source: TransmiR v3, ChIP-seq

Level 1: binding at a predicted promoter (106):
hsa-mir-129-1 hsa-mir-4280 hsa-mir-188 hsa-mir-4435-1 hsa-mir-6776 hsa-mir-151a hsa-mir-3679 hsa-mir-6887 hsa-mir-181b-2 hsa-mir-548f-3 hsa-mir-320b-2 hsa-mir-8089 hsa-mir-3154 hsa-mir-3132 hsa-mir-7849 hsa-mir-4484 hsa-mir-502 hsa-mir-4256 hsa-mir-12136 hsa-mir-4252 hsa-mir-4672 hsa-mir-616 hsa-mir-6513 hsa-mir-7854 hsa-mir-1265
hsa-mir-4289 hsa-mir-12131 hsa-mir-4732 hsa-mir-532 hsa-mir-6853 hsa-mir-10401 hsa-mir-500b hsa-mir-451a hsa-mir-12128 hsa-mir-6734 hsa-mir-6859-1 hsa-mir-7846 hsa-mir-4489 hsa-mir-5004 hsa-mir-3646 hsa-mir-6132 hsa-mir-4276 hsa-mir-5690 hsa-mir-548aa-2 hsa-mir-6784 hsa-mir-3202-2 hsa-mir-4645 hsa-mir-4659b hsa-mir-6756 hsa-mir-199b
hsa-mir-607 hsa-mir-4678 hsa-mir-3648-1 hsa-mir-4772 hsa-mir-362 hsa-mir-4726 hsa-mir-1909 hsa-mir-3193 hsa-mir-144 hsa-mir-4441 hsa-mir-199a-1 hsa-mir-10395 hsa-mir-6741 hsa-mir-6724-3 hsa-mir-661 hsa-mir-1260b hsa-mir-4632 hsa-mir-500a hsa-mir-21 hsa-mir-665 hsa-mir-2467 hsa-mir-5684 hsa-mir-4746 hsa-mir-219a-2 hsa-mir-922
hsa-mir-11401 hsa-mir-6724-1 hsa-mir-337 hsa-mir-6861 hsa-mir-4257 hsa-mir-548at hsa-mir-501 hsa-mir-6125 hsa-mir-6859-2 hsa-mir-3137 hsa-mir-660 hsa-mir-5584 hsa-mir-6838 hsa-mir-6504 hsa-mir-1301 hsa-mir-6796 hsa-mir-7159 hsa-mir-4440 hsa-mir-5010 hsa-mir-6073 hsa-mir-4734 hsa-mir-181a-2 hsa-mir-7844 hsa-mir-4728 hsa-mir-9898
hsa-mir-6859-3 hsa-mir-6771 hsa-mir-4640 hsa-mir-4505 hsa-mir-1200 hsa-mir-548o

Level 2: binding at a promoter supported by high-throughput data (37):
- hsa-mir-106b
- hsa-mir-1238
- hsa-mir-1254-1
- hsa-mir-126
- hsa-mir-1302-5
- hsa-mir-140
- hsa-mir-194-1
- hsa-mir-215
- hsa-mir-25
- hsa-mir-2909
- hsa-mir-3117
- hsa-mir-3128
- hsa-mir-324
- hsa-mir-361
- hsa-mir-3909
- hsa-mir-3917
- hsa-mir-3940
- hsa-mir-4444-1
- hsa-mir-4647
- hsa-mir-4744
- hsa-mir-4745
- hsa-mir-4750
- hsa-mir-4775
- hsa-mir-486-1
- hsa-mir-548aw
- hsa-mir-5702
- hsa-mir-591
- hsa-mir-611
- hsa-mir-6515
- hsa-mir-664a
- hsa-mir-6719
- hsa-mir-6759
- hsa-mir-6875
- hsa-mir-6879
- hsa-mir-7106
- hsa-mir-8072
- hsa-mir-93

Transcription factor: CBFA2T2 (CBFA2/RUNX1 partner transcriptional co-repressor 2)
